mmu-miR-31-3p
Mus musculus, RegNetwork

Targets (10):
- Prdm1 (PR domain containing 1, with ZNF domain)
- Pbx1 (pre B cell leukemia homeobox 1)
- Vdac1 (voltage-dependent anion channel 1)
- Nkrf (NF-kappaB repressing factor)
- Dapk1 (death associated protein kinase 1)
- Slc9a6 (solute carrier family 9 (sodium/hydrogen exchanger), member 6)
- Hoxd1 (homeobox D1)
- Ehbp1 (EH domain binding protein 1)
- Bach1 (BTB and CNC homology 1, basic leucine zipper transcription factor 1)
- Chmp4b (charged multivesicular body protein 4B)
